# response to interleukin-9

Organism: Sus scrofa
Source: Gene Ontology annotations
Aspect: biological process
Evidence codes: IEA electronic annotation

Any process that results in a change in state or activity of a cell or an organism (in terms of movement, secretion, enzyme production, gene expression, etc.) as a result of an interleukin-9 stimulus.

Genes annotated directly (1):
- CITED1 (Cbp/p300 interacting transactivator with Glu/Asp rich carboxy-terminal domain 1): involved in, IEA

Further genes annotated to more specific terms (6):
JAK3 IL2RG STAT5A IL9R IL9 JAK1

Identifier: GO:0071104
Synonyms: response to IL-9
Parent terms: is a response to cytokine
Child terms with annotated genes: cellular response to interleukin-9 (6)
